Organism: Bos taurus
Source: Gene Ontology annotations
Aspect: biological process
Evidence codes: IBA biological aspect of ancestor

Genes annotated directly (1):
- QPRT: involved in, IBA

GO term: quinolinate catabolic process
The chemical reactions and pathways resulting in the breakdown of quinolinate, the anion of quinolinic acid, also known as 2,3-pyridinedicarboxylic acid.
Identifier: GO:0034213
Synonyms: quinolinate breakdown; quinolinate catabolism; quinolinate degradation
Parent terms: is a dicarboxylic acid catabolic process; is a quinolinate metabolic process; is a pyridine-containing compound catabolic process
